# KEGG_FOCAL_ADHESION

Organism: Homo sapiens
Source: MSigDB 2026.2.Hs, KEGG legacy pathways

Focal adhesion. Cell-matrix adhesions play essential roles in important biological processes including cell motility, cell proliferation, cell differentiation, regulation of gene expression and cell survival. At the cell-extracellular matrix contact points, specialized structures are formed and termed focal adhesions, where bundles of actin filaments are anchored to transmembrane receptors of the integrin family through a multi-molecular complex of junctional plaque proteins. Some of the constituents of focal adhesions participate in the structural link between membrane receptors and the actin cytoskeleton, while others are signalling molecules, including different protein kinases and phosphatases, their substrates, and various adapter proteins. Integrin signaling is dependent upon the non-receptor tyrosine kinase activities of the FAK and src proteins as well as the adaptor protein functions of FAK, src and Shc to initiate downstream signaling events. These signalling events culminate in reorganization of the actin cytoskeleton; a prerequisite for changes in cell shape and motility, and gene expression. Similar morphological alterations and modulation of gene expression are initiated by the binding of growth factors to their respective receptors, emphasizing the considerable crosstalk between adhesion- and growth factor-mediated signalling.

Members (199):
IGF1R, MAPK8, SPP1, GRB2, PIK3R2, ACTG1, CAV1, ITGB1, MAPK1, IGF1, COL1A1, PAK4, PAK6, PGF, ITGA5, VEGFD, PIK3R5, COL4A4, PIK3R3, SRC, CRK, RASGRF1, SHC3, MET, MYL7,
COL6A2, GSK3B, TNXB, PTEN, THBS2, XIAP, ITGA2, LAMA4, BCL2, PIK3CA, ITGB8, ITGA7, PIK3CG, CAPN2, PPP1CC, ITGB4, COL4A2, COL5A1, PARVB, ROCK1, MYLK3, LAMA2, ITGA8, SHC4, ITGA4,
VAV2, COL11A1, PIK3CB, ITGA10, PAK1, PPP1CA, PDGFRA, SOS1, HGF, RELN, LAMC3, COL5A2, COL5A3, LAMA3, BIRC2, ARHGAP5, PIK3CD, MYLK2, BCAR1, RAC2, ELK1, FN1, PAK3, PRKCA, ZYX,
ITGAV, PDPK1, MAPK10, TNC, RAC3, EGFR, CCND2, LAMA5, ARHGAP35, CCND3, LAMB4, EGF, COL6A3, RAPGEF1, ITGA9, ITGA2B, PRKCB, PTK2, ITGB3, TNR, THBS3, MYL5, PXN, ITGA11, FLNC,
LAMB2, THBS1, MYL12B, CTNNB1, JUN, AKT3, RAF1, CRKL, DOCK1, ITGB7, VEGFB, ITGA6, LAMC1, FYN, SHC2, ITGB6, MYL9, ACTB, PDGFC, COL1A2, VEGFC, FLT1, PARVA, ACTN3, PARVG,
ILK, VWF, MAPK3, CAV2, ITGA1, ACTN2, MYL10, RAP1B, SOS2, HRAS, LAMB1, RAC1, BAD, COL2A1, PPP1R12A, MYL12A, PAK5, COL4A6, COL6A1, VAV3, PRKCG, MAPK9, FLNB, PIP5K1C, ITGB5,
RAP1A, PDGFD, PAK2, MYL2, THBS4, KDR, VCL, MYLK, DIAPH1, CCND1, MYL11, ERBB2, COL6A6, CHAD, RHOA, ITGA3, VTN, COL4A1, BRAF, PDGFA, ACTN4, FLNA, SHC1, AKT2, COL11A2,
COMP, LAMB3, PDGFRB, VAV1, ROCK2, TLN2, MAP2K1, PPP1CB, ACTN1, FLT4, VASP, PDGFB, AKT1, TNN, LAMC2, BIRC3, PIK3R1, LAMA1, CDC42, COL3A1, CAV3, TLN1, IBSP, VEGFA

Exact source: hsa04510
